# negative regulation of trophoblast cell migration

Organism: Rattus norvegicus
Source: Gene Ontology annotations
Aspect: biological process
Evidence codes: IEA electronic annotation; ISO sequence orthology

Any process that stops, prevents or reduces the frequency, rate or extent of trophoblast cell migration.

Genes annotated directly (4):
- Acvr1c (activin A receptor type 1C): involved in, ISO
- Gja1 (gap junction protein, alpha 1): involved in, ISO
- Mir15b (microRNA 15b): involved in, ISO
- Mir16-2 (microRNA 16-2): acts upstream of, ISO

Genes annotated directly: involved in, IEA; ISO (4):
- Arhgdib (Rho GDP dissociation inhibitor beta)
- Calr (calreticulin)
- Nodal (nodal growth differentiation factor)
- Timp1 (TIMP metallopeptidase inhibitor 1)

Identifier: GO:1901164
Synonyms: down regulation of trophoblast cell migration; down-regulation of trophoblast cell migration; downregulation of trophoblast cell migration
Parent terms: is a negative regulation of cell migration; is a negative regulation of multicellular organismal process; is a regulation of trophoblast cell migration; is a negative regulation of reproductive process
Regulates: negatively regulates trophoblast cell migration
